siRNA 3'-end processing
Bos taurus, Gene Ontology annotations

The process of forming the mature 3' end of a siRNA molecule.

Identifier: GO:1990432
Synonyms: siRNA 3' end processing; small interfering RNA 3'-end processing
Parent terms: is a regulatory ncRNA 3'-end processing
Aspect: biological process
Evidence codes: IBA biological aspect of ancestor

Genes annotated directly (2):
- PARN (poly(A)-specific ribonuclease): involved in, IBA
- PNLDC1 (PARN like ribonuclease domain containing exonuclease 1): involved in, IBA
